Organism: Rattus norvegicus
Source: Rat Genome Database, Mammalian Phenotype annotations

Genes whose perturbation gives this phenotype (1):
- Spata22 (spermatogenesis associated 22): PMID:23903057

Phenotype: ovary degeneration
a retrogressive impairment of function or destruction of one or both ovaries
Identifier: MP:0013236
Synonyms: ovarian degeneration
Parent terms: is a abnormal ovary morphology
